# BNIP3L

Organism: Homo sapiens
Source: miEAA, NPInter mature

microRNAs (107):
hsa-miR-106a-3p, hsa-miR-106b-3p, hsa-miR-1206, hsa-miR-1252-5p, hsa-miR-125b-2-3p, hsa-miR-1267, hsa-miR-1272, hsa-miR-1276, hsa-miR-1303, hsa-miR-130a-3p, hsa-miR-133a-3p, hsa-miR-133b, hsa-miR-135b-3p, hsa-miR-142-3p, hsa-miR-146a-3p, hsa-miR-148a-3p, hsa-miR-148b-3p, hsa-miR-152-3p, hsa-miR-155-3p, hsa-miR-17-3p, hsa-miR-181a-2-3p, hsa-miR-183-3p, hsa-miR-186-3p, hsa-miR-188-3p, hsa-miR-190a-5p,
hsa-miR-1911-3p, hsa-miR-199a-3p, hsa-miR-199b-3p, hsa-miR-20a-3p, hsa-miR-20b-3p, hsa-miR-2115-3p, hsa-miR-216b-5p, hsa-miR-224-3p, hsa-miR-23a-3p, hsa-miR-23b-3p, hsa-miR-23c, hsa-miR-24-2-5p, hsa-miR-2909, hsa-miR-302a-3p, hsa-miR-302b-3p, hsa-miR-302c-3p, hsa-miR-302d-3p, hsa-miR-302e, hsa-miR-30a-3p, hsa-miR-30b-3p, hsa-miR-30c-1-3p, hsa-miR-30d-3p, hsa-miR-30e-3p, hsa-miR-3121-3p, hsa-miR-3128,
hsa-miR-3130-3p, hsa-miR-3133, hsa-miR-3146, hsa-miR-3152-3p, hsa-miR-3163, hsa-miR-3171, hsa-miR-3189-3p, hsa-miR-331-3p, hsa-miR-340-3p, hsa-miR-34b-3p, hsa-miR-372-3p, hsa-miR-373-3p, hsa-miR-374a-3p, hsa-miR-374b-3p, hsa-miR-383-5p, hsa-miR-410-3p, hsa-miR-424-3p, hsa-miR-4255, hsa-miR-4261, hsa-miR-4276, hsa-miR-493-3p, hsa-miR-499a-3p, hsa-miR-516a-3p, hsa-miR-516b-3p, hsa-miR-519d-3p,
hsa-miR-520a-3p, hsa-miR-520b-3p, hsa-miR-520c-3p, hsa-miR-520d-3p, hsa-miR-520e-3p, hsa-miR-520g-3p, hsa-miR-520h, hsa-miR-524-3p, hsa-miR-526b-3p, hsa-miR-539-5p, hsa-miR-545-3p, hsa-miR-548c-3p, hsa-miR-548g-3p, hsa-miR-548m, hsa-miR-548v, hsa-miR-548x-3p, hsa-miR-550a-5p, hsa-miR-582-3p, hsa-miR-589-3p, hsa-miR-590-3p, hsa-miR-593-3p, hsa-miR-636, hsa-miR-664a-3p, hsa-miR-7-1-3p, hsa-miR-7-2-3p,
hsa-miR-877-3p, hsa-miR-890, hsa-miR-892b, hsa-miR-9-3p, hsa-miR-93-3p, hsa-miR-936, hsa-miR-944
